Organism: Mus musculus
Source: miEAA, GO Annotations indirect mature

microRNAs (21):
mmu-miR-1931, mmu-miR-19a-3p, mmu-miR-19b-3p, mmu-miR-344d-3p, mmu-miR-344e-3p, mmu-miR-369-3p, mmu-miR-374b-5p, mmu-miR-410-3p, mmu-miR-466d-5p, mmu-miR-466f-3p, mmu-miR-466h-5p, mmu-miR-466i-5p, mmu-miR-466j, mmu-miR-466k, mmu-miR-466l-5p, mmu-miR-466m-5p, mmu-miR-466n-5p, mmu-miR-467f, mmu-miR-669m-5p, mmu-miR-679-3p, mmu-miR-875-3p

microRNA set: 5-methylcytosine metabolic process (GO:0019857)
